Organism: Mus musculus
Source: CellMarker 2.0
Tissue: Kidney
Condition: Transcription Factor Wilms Tumor 1

Marker genes (1):
- Aldh1a2 (aldehyde dehydrogenase family 1, subfamily A2): experiment (PMID 32715478)

Cell type: Cortical stromal cell, Kidney, Transcription Factor Wilms Tumor 1
Papers: Expansion of the renal capsular stroma, ureteric bud branching defects and cryptorchidism in mice with Wilms tumor 1 gene deletion in the stromal compartment of the developing kidney. The Journal of pathology 2020 (PMID 32715478)
